tspan9
Homo sapiens, Harmonizome dataset GeneRIF Biological Term Annotations

tetraspanin 9. The protein encoded by this gene is a member of the transmembrane 4 superfamily, also known as the tetraspanin family. Most of these members are cell-surface proteins that are characterized by the presence of four hydrophobic domains. The proteins mediate signal transduction events that play a role in the regulation of cell development, activation, growth and motility. Alternatively spliced transcripts encoding the same protein have been identified. [provided by RefSeq, Nov 2009] (NCBI Entrez Gene Database, 10867)

Set type: biological term
Association: gene-biological term associations from literature-supported statements describing functions of genes
Measurement: association by literature curation

Genes (2):
TSPAN9 GP6
